MAN1A1 (Homo sapiens): relations recorded in MSigDB transcription factor motif sets

MAN1A1 has its expression controlled by FOXO4; HNF4A; REPIN1; TCF12; TCF3.